complement-mediated synapse pruning
Macaca mulatta, Gene Ontology annotations

Synaptic pruning mediated by complement system signaling.

Identifier: GO:0150062
Synonyms: complement-dependent synapse pruning
Parent terms: is a synapse pruning
Aspect: biological process
Evidence codes: IEA electronic annotation

Genes annotated directly (2):
- TREM2 (triggering receptor expressed on myeloid cells 2): involved in, IEA
- C3 (complement C3): involved in, IEA
